Organism: Homo sapiens
Source: ChEA3 tissue library, upper GI
Content: genes co-expressed with the factor in samples of this tissue

Co-expressed genes (300):
AC092638.2 OR5T3 FDX1P1 OR2AL1P RP11-560B16.5 CYP17A1 NAT2 ADM5 GOLGA6A MTAPP1 C2orf66 OFCC1 RPL9P3 FUNDC1 RFESD INVS RP11-468E2.2 LRRC27 RPL7P33 LMF1 ZNF334 NIPSNAP3B ZNF165 PAIP2B KCNC1
PIGHP1 PRAP1 AK8 KCNJ11 TASL ABHD14A-ACY1 RPS3AP12 VAMP4 CTD-2666L21.1 OR8S1 FOXN4 BEND4 NXNL1 IL27 RP11-64K7.1 GUCY2F FRA10AC1 MYB RP11-366M4.2 TLK1 RP11-401E5.2 UNC93B6 ICAM3 AC013404.1 ANKRD26P1
RP11-390K5.1 PGBD1 PIERCE2 PIGP FKBPL NPRL2 DGKB ZNF599 RGS7 RP11-25I15.1 RRAGB FAM78B FUT1 COA1 TMIE RP11-849F2.7 G6PC1 WNT2 ANKRD37 UBE2V2 TBC1D17 FBXO4 RP11-20I20.1 FILIP1 HOOK2
ATAT1 C1D FAS BTF3L4 KMT2E TIMM21 TENM3 NAA16 TEX35 POU3F4 RP11-486M3.3 OGG1 SH2D7 CXADR TCF21 VEGFC AC010468.1 CMPK2 UQCR10 PREP SETD9 COMMD6 RP11-124L9.2 YAF2 RPL21P108
PNMA3 P2RX5-TAX1BP3 NDUFAB1 MANSC1 NLRP8 CISD3 TMEM80 GABRG3 YIPF7 MED4 EME2 RP11-301M17.1 RP11-83M16.3 AC008132.13 SLC68A2P AARSD1 RP11-61L23.2 REXO2 SULT1A4 FAM13A MTND6P22 RPS26P47 RP1-40G4P.1 AC004159.1 MRPS28
SAXO2 AHCYP7 HMGB1P20 APLF RP11-730A19.7 OSCP1 RP11-300D11.3 FGF9 TATDN1 RP11-496D1.2 AC074141.3 RP4-800M22.2 FAM174C CTD-2006C1.10 UIMC1 GRIK2 ANKRD18A C15orf61 PIK3C3 RP11-353N4.5 NCR1 EIF4E CD83 CH507-9B2.9 DNAJC5G
HOXA2 PHF2 RNF135 SPSB3 MOCS1 RPS3P6 ARMCX7P ECHDC3 RPS27P29 RPRM TYW1B DPRXP3 KIAA1586 ZNF792 ME3 SLC26A8 DYNLT2 ZNF300P1 PSMD8 CUL7 PPP5C IL12B NIT2 RPS26P3 ZDHHC18
ZNF433 CRIPTO RP11-360O19.5 TMEM100 ATP6V0E2 DNPEP SNRPN HSD17B2 LILRA5 RGPD1 LSM3P3 RPSAP57 NUDT22 ASCC1 SUB1 RP11-318C24.1 SKP1P1 DEGS2 ZNF285 TMEM192 POLD4 RP11-346I3.2 EID2B ST20-MTHFS AGAP4
ALKBH6 CH17-270A2.2 RPL35AP21 ACOT13 ZNF518B LRRC9 RP11-734E19.1 ZC3H8 ECI1 RBM7 TMCO1 PUM2 RPL7P59 RP11-7G12.1 LILRA2 DCAF4L1 ILKAP NAGS CDRT4 TOMM22 OR2A20P ANKRA2 NDUFS4 EIF4E2 SMIM13
GPR137C ETFB MEFV NOXO1 GPR4 CCDC66 VPS50 QKI PLEKHA5 CYP4V2 CYP2C9 TOM1L1 RPS9 ALG6 RBM3 DZANK1 GTF2IP1 TPTE2P6 ARV1 CDH7 ZNF132 CD3G RP11-77K12.7 RPS2P7 LRRC37A9P
CUL4A SEC61B ZNF737 FLRT3 BCL2L2-PABPN1 RNF181 SOX1 C19orf47 ZNF180 RP11-211A18.2 RP11-403I13.10 STAC2 PIK3CB SVIP PLCZ1 CDK4P1 BNIP3 EMC6 GFI1B FADS6 SUV39H2 TUBD1 DEMA1 ATP5IF1 RAD17P1
ZNF321P NKAP PPP1R15A PIANP TCF23 TAF12 BABAM1 MTCO2P19 CYP20A1 FANCL PLD6 ENY2 MFSD2B RP11-98L12.2 NSRP1 CTSW LPAL2 ZNF35 RPS10P16 HPCA AC018755.16 NMNAT1P1 OSER1 GRID1 METAP1D

Transcription factor: ZNF563 (zinc finger protein 563)
